# NONMMUG003543

Organism: Mus musculus
Source: miEAA, NPInter mature

microRNAs (6):
mmu-miR-144-3p, mmu-miR-19a-3p, mmu-miR-19b-3p, mmu-miR-381-3p, mmu-miR-539-3p, mmu-miR-682
